Organism: Homo sapiens
Source: Harmonizome dataset GeneSigDB Published Gene Signatures
Set type: PubMedID
Association: gene-PubMedID associations by PubMedID of publication reporting gene signature
Measurement: association by data aggregation

Genes (31):
- ACAT1 (acetyl-CoA acetyltransferase 1)
- ACTG2 (actin gamma 2, smooth muscle)
- ACTN1 (actinin alpha 1)
- AHNAK (AHNAK nucleoprotein)
- ARL6IP5 (ARF like GTPase 6 interacting protein 5)
- ATP6AP1 (ATPase H+ transporting accessory protein 1)
- AUTS2 (activator of transcription and developmental regulator AUTS2)
- BIN1 (bridging integrator 1)
- BLM (BLM RecQ like helicase)
- BRCA1 (BRCA1 DNA repair associated)
- BSG (basigin (Ok blood group))
- CAPG (capping actin protein, gelsolin like)
- CSF1 (colony stimulating factor 1)
- CTSC (cathepsin C)
- CTSH (cathepsin H)
- CXCL8 (C-X-C motif chemokine ligand 8)
- GM2A (ganglioside GM2 activator)
- HDLBP (high density lipoprotein binding protein)
- HSPA8 (heat shock protein family A (Hsp70) member 8)
- IL1B (interleukin 1 beta)
- IRF7 (interferon regulatory factor 7)
- KLF9 (KLF transcription factor 9)
- LIPA (lipase A, lysosomal acid type)
- LOX (lysyl oxidase)
- MGAT1 (alpha-1,3-mannosyl-glycoprotein 2-beta-N-acetylglucosaminyltransferase)
- MTAP (methylthioadenosine phosphorylase)
- NUCB1 (nucleobindin 1)
- PTPN18 (protein tyrosine phosphatase non-receptor type 18)
- VCAN (versican)
- WDR1 (WD repeat domain 1)
- ZNF177 (zinc finger protein 177)

Gene list: 16368891-TableS1
Study: PMID:16368891
Link: http://genesigdb.org/genesigdb/signaturedetail.jsp?signatureId=16368891-TableS1
